Set: PHKB
Species: Homo sapiens
Database: Harmonizome dataset Pathway Commons Protein-Protein Interactions
Description: phosphorylase kinase, beta. Phosphorylase kinase is a polymer of 16 subunits, four each of alpha, beta, gamma and delta. The alpha subunit includes the skeletal muscle and hepatic isoforms, encoded by two different genes. The beta subunit is the same in both the muscle and hepatic isoforms, encoded by this gene, which is a member of the phosphorylase b kinase regulatory subunit family. The gamma subunit also includes the skeletal muscle and hepatic isoforms, encoded by two different genes. The delta subunit is a calmodulin and can be encoded by three different genes. The gamma subunits contain the active site of the enzyme, whereas the alpha and beta subunits have regulatory functions controlled by phosphorylation. The delta subunit mediates the dependence of the enzyme on calcium concentration. Mutations in this gene cause glycogen storage disease type 9B, also known as phosphorylase kinase deficiency of liver and muscle. Alternatively spliced transcript variants encoding different isoforms have been identified in this gene. Two pseudogenes have been found on chromosomes 14 and 20, respectively.[provided by RefSeq, Feb 2010] (NCBI Entrez Gene Database, 5257)
Link: http://www.ncbi.nlm.nih.gov/gene/5257
Set type: interacting protein
Association: protein-protein associations from low-throughput or high-throughput protein-protein interaction data
Measurement: association by data aggregation

Genes (32):
ADISSP, ARAF, AURKB, BRAF, CDC37, DCP2, HNF4A, HNRNPC, HSP90AB1, HSPA1B, HSPA5, HSPA8, HSPA9, LIMK1, MAP2K1, MAP2K2, PASK, PRKACA, PRKACB, PRKACG, PYGB, PYGL, PYGM, RAVER1, TAF1,
TP53, UBE3A, YWHAE, YWHAG, YWHAH, YWHAQ, YWHAZ
